Set: hsa-miR-1233
Species: Homo sapiens
Database: Harmonizome dataset TargetScan Predicted Conserved microRNA Targets
Description: microRNA 1233-1. microRNAs (miRNAs) are short (20-24 nt) non-coding RNAs that are involved in post-transcriptional regulation of gene expression in multicellular organisms by affecting both the stability and translation of mRNAs. miRNAs are transcribed by RNA polymerase II as part of capped and polyadenylated primary transcripts (pri-miRNAs) that can be either protein-coding or non-coding. The primary transcript is cleaved by the Drosha ribonuclease III enzyme to produce an approximately 70-nt stem-loop precursor miRNA (pre-miRNA), which is further cleaved by the cytoplasmic Dicer ribonuclease to generate the mature miRNA and antisense miRNA star (miRNA*) products. The mature miRNA is incorporated into a RNA-induced silencing complex (RISC), which recognizes target mRNAs through imperfect base pairing with the miRNA and most commonly results in translational inhibition or destabilization of the target mRNA. The RefSeq represents the predicted microRNA stem-loop. [provided by RefSeq, Sep 2009] (NCBI Entrez Gene Database, 100302160)
Link: http://www.targetscan.org/cgi-bin/targetscan/vert_70/targetscan.cgi?mirg=hsa-miR-1233
Set type: microRNA
Association: target gene-microRNA associations predicted using conserved miRNA seed sequences
Measurement: association by computational motif search

Genes (174):
MYEF2, PDRG1, DLGAP4, FMNL2, MTHFD2L, AGPS, GAREM1, PAQR3, VOPP1, AIF1L, CAMSAP3, SSH3, ZFP62, KCNMB2, AXIN2, HEATR6, FYCO1, POLH, TMEM43, IPPK, INHBA, TOR1A, CCDC134, SOX5, PRMT5,
ENTPD3, XYLT2, NCOA1, GPSM3, ELMO2, NTM, PPP1R10, FBRS, KMO, RIPOR1, TEAD3, TRPM7, TRIM66, ZNRF3, DCUN1D3, RGS6, CFAP44, MMP24, TMEM33, CD244, HMGCS1, PITPNM2, EDEM1, STXBP5, LAPTM4A,
HOXB3, NCMAP, ATF6B, AHCYL1, PIK3R1, SH2D1A, CAMK2B, SCN3B, MECP2, FAM124A, DCAF12, RAP2C, NDST1, PSIP1, SEC14L1, H3-3B, MVB12B, RNF8, RAD23B, BAALC, TENT5C, DGKG, KPNA4, BMPR2, CIB2,
DLGAP2, CASC3, LRRC57, SENP1, RBBP5, SRRM4, C1QTNF3, NEK1, AFF4, ZC3H10, ILDR2, KDM5C, CDHR1, CDH2, DYNLT4, AGFG1, NECTIN4, CASKIN1, NAGS, MAP3K1, CENPB, ARL3, SLC7A6, SRL, CBX5,
XYLT1, CTNNB1, IBA57, STIM1, CCDC170, GSG1L, MARK2, ATXN7L3, SNX11, DNAJB2, PLAU, LIMD2, PHF21A, UNK, PPP1R12C, FAM53C, PARVA, ARK2C, FBXO41, MKNK2, IP6K1, BCL7A, DLG2, KALRN, PHC2,
FEM1C, ANKRD40, SLC39A9, ZFP91, SLITRK4, ERI3, CD28, KCNAB2, ETNK2, IGF1R, HIC2, COL11A2, RASL10B, NIT1, CAMKK1, SLC48A1, CHTF8, ELAVL3, PLXNA4, ANTXR2, TLX2, BMF, E2F3, WDTC1, DDX6,
SYNGAP1, KIAA0232, SRSF1, BCL9L, CREBZF, ABL2, GRIP2, MXD1, RNF169, C22orf46P, TTBK1, NFIA, ALPK3, SCAI, SF3A1, SYT2, SZRD1, DRP2, RALBP1, TP53INP2, LUZP1, ELFN2, CADM2, CHST3
